# H3K36me3 G1E mm9 (part 2 of 2)

Organism: Mus musculus
Source: Enrichr library ENCODE Histone Modifications 2015
Set type: genes marked by a histone modification in a cell type, from ChIP-seq
Resource: http://genome.ucsc.edu/ENCODE/downloads.html

Genes, continued:
Cct6b, Zfp628, Rbm22, Msrb1, Rrh, Mid1ip1, 6430550D23Rik, Chd3, Scyl1, Btbd2, Plekha2, Prkrip1, Mir3064, Trim17, Acat2, Ikzf4, Irf3, Atl1, Mt1, AI480653, Arhgef4, Gm12238, Smim5, Prss53, Zfp944,
Actb, Qars1, 1110059G10Rik, Neurl2, Snora70, Fos, Tspan33, Exoc7, Pfkfb2, Prmt5, Zfp991, Platr14, Snord100, Mir322, 4933427D14Rik, Cdk5r1, Ppifos, Cfap70, Siral2, Ppp1r10, Ivd, Dlat, Cdc27, Ssx2ip, Xrra1,
Zbed6, Xpa, Ube2z, Itpr3, Hyi, Mterf1a, Usf3, Or5k15, Vps45, Tagln, Acad10, Slc25a36, Mgat4a, Slc9a8, Rpl41, Cdc45, Nudt14, Zfp623, Rreb1, Sh2d5, Slc30a7, Cdkl4, Tstd1, B9d2, Mir142,
Wipf2, Dpf1, Cfap141, Socs2, Tubgcp6, Nif3l1, Sycp1, Prc1, Airn, Omg, Mab21l2, Mir106b, Slc30a2, Pip5k1b, Rmi1, Capn10, Aldh9a1, Kbtbd7, Acy1, Tspo2, Lysmd4, Krcc1, Nucleolin, Dnali1, Rbm19,
Haus5, Sgms1, Synrg, Zfp771, Ipo7, Mir3082, Nxpe3, Dnajc7, Mir27b, Pcgf1, Gypc, Mir148a, Usp11, Cpsf3, Insig2, Ngrn, Orc2, Xrn1, Romo1, Ensa, Maml2, Tgoln1, Pcid2, Wdr6, Fancd2,
Ttf1, Larp7, Stk36, Mtbp, Adck1, Vmn2r29, Tnk2os, BC037704, Bloc1s6, Gm15008, Fkbp1a, Kif9, Plxnb1, Emc10, Setd4, Galk1, Dolpp1, Or5k14, Zfp821, Mir93, Fchsd1, Dennd6b, Rpia, Adig, Smu1,
Dnajb14, Stmp1, Zmiz2, Thap11, Mir188, Fndc5, Mprip, Tprg1l, Eef1b2, Socs3, Plrg1, Mir22hg, Ociad1, Ube2f, Map3k6, Nkx2-4, Atic, Sumo3, Rpl37, Snord73a, Gm9958, Tcf3, Kbtbd4, Mir3076, Zkscan8,
Hs1bp3, Pex12, Pknox1, Mmp14, Fkbp15, Hexim2, Mir23b, Yipf2, Troap, Nfkbid, Hyal1, Btbd1, R3hcc1, Ipo8, Tymp, Plekho2, Sh3rf1, Ubb-ps, Sharpin, A330069E16Rik, Hinfp, Slc48a1, Snu13, H2ac20, Klhl10,
Mir339, Baz1a, Pbdc1, Las1l, Ppia, Pcgf3, Gpatch3, Uevld, Rragc, Mafk, Dido1, Mirlet7i, Cnpy2, Tfcp2, Gm20199, Efhd2, Rab3gap1, Dnase1l2, Zmynd12, Reep6, CYHR1, Afg1l, Sgo1, Mavs, Tlcd1,
Eea1, Tmem94, Adh5, Zrsr2, Haghl, Ndufaf7, Ap2s1, Prorp, Tubb2a-ps2, Nploc4, Mir3067, Usp12, Sgms1os1, Uqcc5, Emc7, Nfkbia, Zfp747, AI463170, C130036L24Rik, Zfp667, Pcp2, Ap1s1, C1galt1, Sf3b5, Cops2,
1700016L04Rik, Vps52, Fbxw11, Atp5mc1, Ptpn6, Nipa2, Tet3, Nfu1, Btbd6, Zfp280b, Gng13, Cnot12, Echdc1, R3hdm4, Acbd6, Rpl39, Dtnbp1, Ifitm5, Prmt1, Treml2, Zdhhc5, Tbl3, Cnbd2, Smarcd1, Plpp5,
Aup1, Slc25a10, Ccer2, Snrnp200, Or5h18, Scarna17, Ndufab1, Tdp1, Prmt6, Piezo1, Klhl17, Spata2l, E330020D12Rik, Ncoa4, Emg1, Ppp2cb, Cpt1c, Slx4ip, Bmi1, Sumo1, H2az1, Snora65, Gpsm3, Ift70b, Rnf186,
Tpst2, Hoxc4, Atp5mc3, Xbp1, Rab35, Zkscan4, Zfp592, Mir3087, Lactb, Lmf1, Guca2a, Akip1, Gm17801, Ier3ip1, 2810454H06Rik, Mea1, Cops5, Armc6, Atg3, Smg5, C2cd4a, Zfp963, Snord4a, Mir669a-9, Cops8,
Slc3a2, Ube4a, Mirlet7a-1, Nkiras2, Col11a2, Parn, Fastkd5, Socs4, Nrbf2, Sarnp, Kdm1b, Wdr1, D17H6S53E, Gm12503, Coasy, Frey1, Ctxn1, Trp53, Slc22a20, BC027231, Mtrf1l, Fastkd1, Pheta1, Ppig, Aurkaip1,
Spring1, Ndufa13, Arfgap2, Cyp4f41-ps, Creg1, C1qtnf5, Ttyh2, Mtg2, AIM1, Psmc4, Plscr1, Mir200c, Nipal3, Ppwd1, Capn15, Usp16, Fan1, 1810009A15Rik, Nbeal2, Ppat, Prss42, Ttc1, Zfp97, Itpr2, Impdh2,
Nr1h2, Ubap1l, Hmg20a, 4833420G17Rik, Cnr2, Micos13, Mir15a, Smim1, Iqck, Zfp280c, Gm20605, Ube3c, Tceanc2, Acad9, Ttc28, Coxfa4l2, Ankmy2, Gsr, Zfp597, Yy2, Hdgfl2, Zfp691, Tedc1, Rps2, Pop1,
Zfp867, Avpi1, Ackr4, Rbm28, Tmub1, Fbxw4, Gm6548, Zfp780b, Ap3m1, Mir3066, 4732491K20Rik, Krt10, Snora78, Fdft1, Wrap73, Mir669e, Sync, Ciart, Dhx9, 0610030E20Rik, Tmem150a, Rab40c, Fam227a, Lonrf2, Ier3,
Zfp935, Gm19557, Zdhhc3, Mir669k, Lrrc4, Kcnab3, Zc3h8, Tm2d3, Timm8b, Mtss1, AI597479, Peg13, Rpl30, Perm1, Ptpn1, Flicr, C2cd2l, Cnih4, Zfp692, Nutf2, Tti1, Commd9, Med7, BC029214, Cep83,
Utp25, Mir30c-2, Manf, Plekha3, Ubfd1, Zfp112, Ralgps1, Zfp472, Fbxo48, Vdac1, Zbtb26, Jade1, Camkmt, Slc25a34, Lysmd1, Lars2, Epop, Ccdc85b, Add1, Mir302a, Gpat4, Clasrp, Tmem204, BC003331, Sart1,
Lin37, Uba3, Rpl15, Mtf2, Galns, Mre11a, Qng1, Ppih, Jak2, Snord35b, St3gal3, Ndufaf1, Fam107b, Mto1, Zfp664, Pde1b, Ctnnbl1, Slc5a5, Opa1, Ager, Vps4a, Nprl3, 4933431G14Rik, Lclat1, Cilp2,
Tex19.2, Zfp655, Zfp646, Exoc1, Bcl2, Cfl1, 3000002C10Rik, Rasl11a, Hira, Slc25a13, Mir669j, Fnbp1, Gm20604, Usf1, Zfp956, Klhl7, Spmip11, Crip1, Tom1l1, Trmt1, 1600014C23Rik, Mir16-1, Pkd1l3, Ppib, Hmg20b,
Tubgcp4, Zcchc18, Syngr4, Zfp553, Fbxw7, Nkpd1, Hspa1l, 1700030K09Rik, Prmt3, Cptp, Rbm34, Lin7b, Haus2, Exoc6, Anapc7, Tmco4, Tmem120a, Hspa1a, Slc25a26, Net1, Miso1, Rps15a-ps4, St3gal1, Socs6, Mbd3,
Zfp668, Snord87, Dis3, Gadd45g, Esyt1, Csf2rb, Nr2c2, Aebp2, Sidt2, Hyal3, Rnf214, Cyb5r1, Myb, Pars2, Psmg3, Xrcc5, Smim26, 5031439G07Rik, NAT6, Ranbp17, Aifm1, Prodh, Phaf1, 1810024B03Rik, Zfp644,
6430706D22Rik, Cfl2, Ppa1, Nek8, Snora68, Irak1, Fto, Dynlt2a3, Ttc36, Mir3060, 1700001K19Rik, Atg9b, Rpl11, Zfp457, Erlec1, Snw1, Ilk, Utp14a, Marchf6, Nagpa, Mir1a-2, Pak4, Mir144, Cetn3, Ap1g1,
Prrc2a, Chkb, Samm50, Cxcl17, AU022252, Parp4, Zfp740, Mir5134, Abhd14a, D330050I16Rik, Mir1892, Itgb1bp2, Msi2, Arhgdib, Rbm26, Zfp934, Anapc4, Tsc22d2, Psmg1, Patl1, Gm16677, Eif3j2, Emc4, Smc4, 4930549G23Rik,
Ankhd1, Pgam5, Nfe2, Elp3, Abhd17c, Atxn2, Eif2ak2, Plekhg2, Zfp930, Tep1, Klhl18, Atp5if1, Arhgef2, Psmg4, Bub3, Tspo, Ccdc71, Llph, U2af1l4, Sumf2, Ufm1, Itpr1, Gm16576, Btf3l4, Eno3,
Kif7, H2-T24, Actl10, S100g, Kpna6, Gpatch2, Gm12522, Rrn3, Zfp551, Rps11, Tmem220, Ccdc137, Fuz, Xpc, Shcbp1l, Tufm, Vrk3, Erg28, Elp4, Gm5088, Fastkd3, Atp5f1c, Blvrb, Tas1r3, Aldh16a1,
Mbd1, Tars3, Mkrn3, Fus, Parp16, Zfp787, Impdh1, Gm14325, Serpinb9f, Arl4d, Fastk, Sco2, Gnasas1, Gtpbp6, Gga2, Hic2, Slc17a5, Gm6682, Fadd, Ptp4a2, Rpl21, Cd320, Chfr, Togaram1, Phf11c,
Ptgr2, Cyb5r3, Banp, Iqce, Mbd6, Zfp428, Fam220a, Unc50, Abcc1, Mfap3, Snord73b, Bltp2, Pskh1, H2ax, Nfkbiz, Smim41, Zfp688, Gm6568, Mbtps1, Mir3083, STRA13, Unc45a, Mtmr12, Gmnn, Angel2,
Rab7b, Rngtt, Slc30a5, Emc1, Tdp2, Irf9, Mapre1, AI846148, Qtgal, Mir669g, Spata17, Supt4b, Spata6l, Dhrs4, E130018N17Rik, Fam20b, Zfp830, Irgm1, Ppm1b, Cdca7, Mir501, Psmc3, Rpl38, Hba-a2, Zfp750,
Cdc40, Atcayos, Acat1, Tfip11, Snora26, Klhl11, Cd24a, Psmd2, Otoa, Slc16a8, Gm10814, Tusc2, Birc2, 4930594C11Rik, Aoc2, Dck, Mir1982, Eme2, Atg12, Spata32, Zfp873, Arhgap27os3, Kmt5a, Cklf, Tcp1,
Slk, Hnrnph1, Nmnat1, Zfp869, Cyb561d1, Creb3, Cct6a, Psmd3, Snf8, Fam209, Tapbp, St3gal2, Ank2, Stkld1, Cdc5l, Pabpn1l, Rex1bd, Nfkb2, Pard6b, AI450353, Slc25a21, Zfp687, Prrc2c, LOC547349, Oscp1,
Hsf4, Rpl34, Entpd4, Gpaa1, Aprt, Fam13b, Lsm14b, 1700102P08Rik, D5Ertd579e, Rhof, 2510002D24Rik, Tmub2, Plekhn1, Abcf1, Sort1, Slc30a1, Rwdd1, Glyctk, Mir191, Pabpc4, Tbr1, Rbm14, Srd5a1, Zfp217, Usp46,
Zfp773, Abca7, Rnf216, Cdk2ap1, St3gal4, STXBP3A, Bud31, Il17c, Crtc3, Prkci, Lrrtm2, Msmp, Il11ra1, Msl2, Mcm2, Aspscr1, Gskip, Trim44, Cyb5rl, Parp2, Wdr5, Spin1, Dhdh, Zfp36l1, Gm15612,
Acat3, Ephx3, Ipo9, Nsmce2, 2310011J03Rik, Ifngr2, LTO1, Col23a1, Ppp1r3f, Psma4, Hspb1, Eny2, Cpt1b, Cage1, Nek4, Ppm1f, Tfpt, Saxo6, Id1, Aco2, Nhlrc2, Qpctl, Poglut1, Mir669c, Zfp933,
Mtg1, Rnf225, Immp2l, Slc30a6, Dnase1l1, Pop4, Men1, D030047H15Rik, Eif4a1, 5730480H06Rik, Slc22a3, Thumpd2, Cpsf2, Adcy9, Pias2, Ippk, Odf2l, Tmem170b, Slc31a1, Mul1, 9130221H12Rik, Klhl25, Lztr1, Wrn, Rab42,
Pcolce, Ubox5, Pold4, Acads, Vdac3, Vamp8, Trmt5, Tmod4, Urgcp, Zc3h10, Ell3, Hnrnpul2, Arfgap1, Usp10, Rbm45, Ankrd13c, Dvl2, Copg1, Pygo2, Psma2, Smdt1, Atg4d, Slc25a20, Mir351, Acrbp,
Ndufaf8, Ghrl, Zfp825, Adra2a, Rpl19, Arpc3, Gaa, Ppt1, Ttc3, Csl, Oaz1-ps, Snora52, Zfp109, Aifm3, Cebpe, Rnf145, Jade3, Elp5, Slc16a4, Itpkb, Atf2, Zfp36, Iffo1, Ankrd13a, Utp14b,
Ftsj1, Snap47, Ift56, Slc30a9, Pdzd8, Tma16, Sec24a, Mrps18b, Iars2, Plekha8, Slc25a22, Adcy7, Mcm6, Gm11110, Tirap, St6galnac4, Ttc39a, Wdr20rt, Armc7, Tti2, Arl5b, Rbm18, Mir3107, Cyc1, E130112N10Rik,
Ggact, Ube2c, Gm6402, Mau2, Acp5, Ndufa11, Snx4, Elk1, Clcn4, Maml1, Dcaf12, Mms19, Filip1l, Trappc1, Dedd2, Lypla1, Ttc4, Tmem179b, Katnip, Clasp2, Gmeb1, Rwdd2b, Cpsf7, Snapc3, Spata25,
Cdca2, Cops3, Eif3j1, Oxa1l, Zfp523, Ranbp10, Fut8, Mpc1l, Sowahc, Clic3, Tbc1d24, Cmtm1, Cyp26a1, Mdp1, Dhrs1, Mir3091, Ttc9c, Irak4, Ptpre, Zcchc17, Ccdc27, Lactb2, Trappc2l, H2al1k, Larp1,
Mir26b, Ankrd2, Coa7, Atp8b3, Tecr, Erc1, Fam117a, Adcy10, Hspa1b, A830082N09Rik, Otulin, Nfx1, Ufl1, Mcph1, Fastkd2, Zfp605, Cdc20, Mir466i, Coro7, Fam24a, Endog, Hes2, Zfp637, Arhgef25, Aco1,
Nudt21, Tasor, Snora61, Aopep, Ythdf1, Snord83b, Ppie, Nsfl1c, 1810021B22Rik, Klhl21, Ap1g2, Psmb5, Mir3112, Snord23, Bricd5, Adprm, Gga1, Mgrn1, Rbis, Wwp1, Snora19, Marchf7, Rbm4b, Bahd1, Klhl23,
Nlrx1, Gtf3c1, Acly, Adam4, Patz1, Fyn, Abhd16a, Vps26c, Timmdc1, Ube2b, Ifitm2, Mettl26, Cstf3, Commd8, Mir302c, Ttc7, Myef2l, Sh3glb2, Decr1, Ppan, Hemk2, Trappc12, Zfp871, Setd3, Sdhaf1,
Slx4, Zfp809, Ap2m1, Plxna3, Iah1, Capza1, Gm16973, Actl7a, Psenen, Slc25a23, Zfp940, Snd1, Ppp2ca, 6330418K02Rik, B3GNT1, Nhlrc3, Hyou1, Cyba, Mbp, Mir3473c, Sphk1, Lnx2, Snord96a, H2al1m, Lcor,
Fsbp, 5730408K05Rik, MIR3096B, Slc16a6, Hacl1, Psma3, Neurl3, Mapda, Zfp609, Psmb2, Mdm4, Psma6, Msh2, Dmac2, Vps72, Ptov1, Capns1, Snhg9, Pced1a, Ppp1r7, Hgs, Mfrp, Atg14, Atg4b, 1700012D01Rik,
Marchf2, Mir1894, Sos2, Ly6g5b, Smc3, Papola, Ccdc74a, Epm2aip1, MIR3096, Hs6st1, Mob1b, Ankmy1, Lin7c, Pip5k1a, Ppil3, Neurl4, Usp28, Micall1, Copb2, H2-T23, 1700110C19Rik, Ctdnep1, Socs7, Egfl7, 2010320M18Rik,
Mir669b, Isy1, Ppcs, Med9, Fscn3, Rcsd1, Fam32a, Arid3b, Ppid, Zranb1, Cpeb4, Pabir1, Lzts1, Naglu, A230056J06Rik, Abcc10, Myl6b, Vkorc1, Gm11944, Snora30, Mir702, Nphp1, Lgals1, Hdac8, H2ap,
Creb1, Klhl9, Particl, 1700101I11Rik, C4a, AW209491, Mir467a-10, Kpna1, Pmch, Ormdl3, Cnnm2, Tug1, Tfap4, Smim24, Ginm1, Cilk1, Slc25a29, Mta2, Vipas39, Ccdc28b, Sbsn, Snora34, Bbip1, Gga3, Zc2hc1b,
Mir467d, Fam110a, Elk4, Nudt17, Ap3d1, Ntn3, Rnf215, 1700034P13Rik, Pdcd6ip, Cyp2t4, Zbtb47, Uggt1, Gm15760, Camkk2, Thumpd1, Mir3057, Melk, Catsper2, Gatc, Msh4, Hyal2, Pop7, Phospho2, Prob1, A230056P14Rik,
Zfp703, 1500004A13Rik, Cops7b, Nubp1, Ptrhd1, Marchf8, Prrt2, Paf1, Tent5d, Mir3101, 9230114K14Rik, Skic3, Apbb3, Rtf2, Poglut2, Afg3l1, Mcm3, Ttc17, Dazap1, Syngr3, Rac3, Mcm4, Prkar2b, Gm9895, Ppip5k1,
Zfp524, Tex9, Ormdl1, Gm10653, Terc, Ap2a1, Snord42a, Mir1929, Pgpep1, Bcl7a, Bbs1, Rbm17, Synj1, Kcnrg, Ddah2, Smim7, Baz2a, Slc25a51, Gm4285, Ap1m1, Tgfb2, Scarna13, Jmjd8, Smim3, Zfp568,
D4Ertd617e, 1700086O06Rik, Avil, Gtpbp1, Agfg1, Sipa1l1, Gm20300, Rhbdl1, Fam174c, L3mbtl1, Ermardl2, Ric8a, Sar1b, Kdg4, Psmd7, Sars2, Pebp1, Rnu11, Or55b3, Bsg, Triap1, Tceal8, Gm4013, Ostm1, Snora17,
Slc46a3, Snora20, Apom, Ap1b1, Snora33, Cpz, Pbx2, Entpd6, Nxf1, Sumf1, Anks1, Immp1l, Srxn1, Uba52, Maip1, Zfp764, Itpripl1, Zfp982, Gm4349, Sdhaf2, St6galnac3, Cyb5d1, Sytl5, Spmip1, Ttc19,
Jak3, Ube2m, Ppil2, Mir693, Rtkn, Treml4, Plekha4, Tspan32, BC018507, Adsl, Tmco6, Mir133a-1, Tomm20, Abce1, Spice1, Slu7, Paox, Dctpp1, Mdh1, Rrbp1, Racgap1, Dus4l, Slc39a13, Zfp574, Coq8b,
C8g, Mapk9, Bst2, Znhit2, Cbfa2t3, Mir3069, Acap1, Nfkb1, Atp5pb, Slc25a11, Nefh, Zbtb32, Cops4, Ehbp1l1, Pabpn1, Tmco1, Nckap1l, Snora16a, Cfap97, Syt11, Acadl, Fahd1, Mir101b, Itpkc, Mir5136,
Ilrun, Fxn, Frs3os, Mir24-1, Rpl7a, Kdelr1, Zfp653, Dele1, Tmem237, Fem1al, Dbil5, Tomm6, Gm16853, BC003965, Erich1, Apba3, Slc30a10, N4bp2l1, Rsrc1, Nlrc3, 9330151L19Rik, Cpsf4, Ckb, Noxo1, Bbs7,
Tsnaxip1, Ppp1cc, BC090627, Timm44, Btg2, Comtd1, Sigmar1, 9330133O14Rik, Snord22, Atg5, Akr7a5, Adi1, Lage3, Rps13, Smg7, Rplp1, Csad, Sumo2, Cutal, Yipf6, Zfp768, Slc25a53, Mir103-1, Mdm2, Efnb2,
Btd, Mir350, Fbxl17, P2ry1, Mir22, Parl, Zfa-ps, Mterf3, Snora2b, Trappc6b, Mst1, Ppm1d, Sar1a, Slc17a9, Ankrd26, Mtmr10, Hdac6, Lonrf1, Cntd1, Opa3, 1110004F10Rik, Atxn7, 4930502E09Rik, H1f7, Rps19-ps3,
Uqcrc1, Mir466o, Depdc5, Ppm1g, Smarcd2, Ticam1, Arl10, Dph7, Camk2n2
